PMC7668098-pnas.2011884117.sd12.xlsx-downregulated DE genes-Glu RNA Ch-down-DE Genes
Homo sapiens, Enrichr library Rummagene signatures

Study: PMC7668098
Set type: gene sets mined from supplementary tables of open-access papers
Resource: https://rummagene.com/

Labelled down (460):
AASDH, ABCC4, ABCD2, ABHD14B, ACER2, ACTL6A, ADAM17, ADAM32, ADAM8, ADAMTS12, ADAMTS16, ADAMTSL4, ADGRF3, ADGRG6, ADPRM, ADRA1B, AFAP1L1, AGBL1, AHNAK2, AKR1C1, AKR1C2, AKR1C3, AKR1C4, AKR1E2, ALDH1A1,
ALOX15, ALPL, ANAPC10, ANKHD1, ANKHD1-EIF4EBP3, ANKRD31, AP3S2, ARL10, ARSJ, ASPM, ATG10, ATP5MC3, ATP6V1G1, AVPR1A, B3GALT4, B3GNT4, B4GALNT4, BBOF1, BBS10, BEAN1, BEND5, BLM, BMP2K, BUB1B-PAK6, C1D,
C1QTNF2, CA13, CA4, CACNA1S, CAVIN4, CCDC159, CCDC170, CCDC83, CCDC88B, CCNB3, CCPG1, CD109, CD247, CD276, CDC14A, CDC20, CDH23, CDKAL1, CDON, CENPK, CEP78, CFAP46, CFAP57, CFAP74, CFAP92,
CFLAR, CHI3L1, CHML, CHRNA10, CKMT1A, CKMT1B, CLCA2, CLGN, CMC2, CMTM1, CMTM8, COCH, COL11A1, COL11A2, COL12A1, COL24A1, COQ2, COX18, CPAP, CPEB1, CRABP2, CRISPLD1, CRYBG3, CSTF2, CTCFL,
CTSC, CTU1, CYB5D1, CYP20A1, CYP4X1, DAB2, DBNDD2, DDA1, DDX59, DECR2, DEPDC1B, DIPK2B, DNAH12, DNAH2, DNAI7, DPH6, DPY19L3, DRC8, DSC2, DSC3, DSG2, DSG3, DSN1, DTD2, DUS3L,
DUT, ECT2, EFCAB3, EFHB, EFHC2, EMB, ENDOU, EOGT, EPHA3, EPM2A, ERI2, ERICH1, ERICH6, ERMAP, ERP27, ETV4, EVA1C, EXO5, EXOSC8, EYA1, EZH2, FAM111A, FAM114A1, FAM124B, FAM151B,
FAM156A, FAM156B, FAM20A, FANCC, FANCG, FANCM, FBXL13, FGF7, FHOD1, FLI1, FLNA, FNBP1L, FREM2, FUCA2, FYB2, GABRA6, GALNT12, GASK1B, GATAD1, GCH1, GCK, GEN1, GMIP, GNA14, GNB3,
GPR3, GPR61, GREM1, GSTM3, GSTZ1, HACD4, HAGHL, HCLS1, HCRTR1, HDAC6, HEMK1, HENMT1, HERC6, HHATL, HNRNPDL, HNRNPLL, HORMAD1, HSPBAP1, HTR5A, IFT81, IL12RB2, IL17RA, ILDR2, INPP5B, INTS6L,
ITGA11, ITK, JPT2, KBTBD12, KCNMB2, KIAA0040, KIF23, KIF6, KLHDC8A, KLHL41, KMT5A, L3MBTL1, LAMA2, LAMA4, LATS2, LDLR, LEKR1, LIN28B, LIPT1, LLGL2, LRGUK, LRP2BP, LRRC28, LRRC43, LTO1,
LUC7L2, LVRN, LY6G5C, LY75, LY75-CD302, MANBA, MAP1LC3A, MAPK15, MASP1, MED21, MED28, METTL4, MFN1, MFSD8, MIS18A, MOV10L1, MPZ, MRC2, MREG, MRPS25, MRPS5, MSANTD2, MSS51, MTERF4, MTHFD2L,
MTRF1, MTX1, MVD, MYO7B, MYOT, NAALAD2, NANOG, NANOGP1, NANOGP8, NECAP2, NEK10, NGDN, NLRP2, NLRP7, NME3, NME9, NMRK1, NPHP1, NPY1R, NSUN4, NSUN6, NT5C2, NUDT5, OCIAD2, ODAD3,
ODF2L, OLFM4, OXCT2, PAK6, PALD1, PAMR1, PAXX, PBX4, PCDHA1, PCGF3, PDE10A, PDE8A, PDLIM5, PGBD1, PGBD2, PGM2, PGPEP1, PHF11, PHF7, PHLDB1, PHLDB2, PHOSPHO2, PHTF1, PIGZ, PIK3CD,
PJVK, PKDCC, PLA2G4A, PLAAT1, PLAG1, PLB1, PLCB3, PLEKHA5, PLEKHG1, PLK3, POLQ, POLR3G, POMK, PPFIBP2, PPIL3, PPT2, PROM1, PRSS12, PSMG4, PTGS1, PTPRD, QTGAL, RABL2A, RABL2B, RBM19,
RBM44, RBM45, REEP3, RELL2, REP15, RGMA, RHBDL1, RHOXF1, RIOX2, RNF213, ROS1, RPL22, RPL9, RPP38, RPP40, RPS6KL1, RREB1, RSPH1, RSRP1, RTKN2, RTTN, RUFY2, RWDD3, RXFP1, S1PR1,
SCPEP1, SEPTIN5, SET, SETD6, SETSIP, SFXN4, SGK2, SHC4, SHISA7, SIVA1, SLC13A3, SLC16A4, SLC19A1, SLC22A13, SLC22A14, SLC25A24, SLC35E2A, SLC35E2B, SLC39A4, SLC46A3, SLC5A1, SLC5A8, SLC66A3, SLC7A6, SLFN5,
SMPDL3A, SNAI2, SNAP23, SNX31, SPA17, SPATA33, SPEF1, SPESP1, SPON2, SPPL2A, SRSF7, ST6GAL1, ST8SIA2, STAMBP, STK10, STK38, STRADA, SYT6, TAC3, TATDN3, TBX15, TC2N, TEK, THBS3, THOC6,
THUMPD2, TM2D1, TM7SF2, TMEM116, TMEM243, TMEM67, TMPRSS7, TNC, TNFRSF19, TNS1, TNXA, TNXB, TPP1, TRAF5, TREML2, TRIM72, TRNAU1AP, TRPM7, TSEN54, TTC6, TWF2, TYW2, TYW5, UACA, USE1,
USP28, USP40, USP9Y, UTY, UVSSA, VAX1, VEGFD, VIP, VPS13B, VSIG1, VSTM5, VWDE, WDHD1, WDR93, WNT7B, WNT9A, XYLB, YAP1, YDJC, ZDHHC23, ZFP30, ZFP37, ZFP69, ZFYVE16, ZNF18,
ZNF235, ZNF395, ZNF518A, ZNF605, ZNF670, ZNF800, ZNF846, ZNRD2, ZSCAN26, ZWILCH
